Transcription factor: FOXE3 (forkhead box E3)
Species: Homo sapiens
Database: ChEA3 tissue library, skin
Content: genes co-expressed with the factor in samples of this tissue

Co-expressed genes (300):
AC009237.16, RBISP2, FRG2KP, CTC-352P4.1, RP3-339A18.3, RP11-474L11.3, GEMIN8P2, SRD5A1P1, CYCSP19, RPS27P26, RSPH6A, KRT18P36, RP11-432M8.19, RP11-128A6.3, EIF3KP2, BTF3P15, RP11-275F13.3, NDUFS5P3, RP3-425C14.6, RPSAP59, AC092570.1, RP11-228G3.1, DUS2, NUTF2P7, SNRPGP8,
RP11-34P1.4, RP11-300D11.3, KRT18P32, HOXA1, SGCZ, NHP2P2, NDUFB10P1, VN1R81P, AC092569.2, HIGD1AP13, PSMB7P1, GS1-531I17.3, TOMM22P5, KRT18P41, RP11-435P24.2, RP4-630J13.1, RP11-1072N2.2, RP11-848G14.2, RPL7AP4, AC009237.17, AC009238.7, PPFIA4, BTF3P11, AF131216.1, RP3-452M16.1,
RP11-1305N21.3, AC017079.4, NPM1P21, TOB2P1, RP11-91A18.1, SPDYE12, RPSAP45, DYNLL1P4, CHEK2P2, KRT18P65, RP11-740N7.4, HMGN2P24, MIX23P5, RP11-232L2.1, SDCBPP1, CTC-441N14.4, PPIAP7, HNRNPA3P14, RP11-293I14.2, RPL12P36, EEF1GP2, RP11-10K17.3, RP11-72K17.1, CTD-2046J7.1, RP11-170N16.1,
PDCL3P3, RWDD4P1, SUMO2P15, TMA16P1, TGIF1P1, SCGB2B2, RP11-288G3.3, ARF4P4, YWHAZP3, SDHDP1, RPL35P4, INMT-MINDY4, COXFA4P2, ALG1L6P, TIGD7, FDPSP8, RP11-468O2.1, RP11-539G18.1, RPSAP27, PRELID3BP10, RP11-445P17.5, TNRC18P3, SLC38A11, CTB-167G5.3, RP11-557F20.2,
RP11-1036F1.1, HMGB1P47, LILRA4, KRT18P33, RPL23AP44, SLC26A10P, XRCC6P5, RP11-120B7.1, RPL29P28, HNRNPCP10, RPLP0P7, TPTE2, PPOX, RAB40A, GP5, FAM241B, HMGB1P44, TMEM187, DIO1, PPP1R14BP2, KRT18P18, RP11-844P9.2, KRABD5, ACTP1, HDHD3,
ZNF408, NDUFB4P2, NBPF22P, MTND1P22, ACTG1P12, KB-1396H2.2, RP11-512F24.1, ACAD10, RPS26P55, RP11-201K10.3, BMS1P15, RP11-156F23.2, KRT18P28, KRT18P51, NPW, RP11-337A23.5, RP11-307L3.2, RP11-333A23.2, SLC25A6P4, RP11-82O19.2, RP11-342F17.2, ALG1L13P, RP11-83M16.1, RP11-9L18.2, VDAC1P1,
BMS1P8, KRT18P20, ZNF616, SNRPCP20, AC019084.7, MTA3, OSCAR, RPL23AP51, RP11-757H14.2, PARPBP, EFL1P1, AC108039.3, TESK2, RNF135, RPL13AP23, AC005522.6, SLC39A5, CA5BP1, RP1-159M24.1, STX8P1, TTLL1, DDX3P3, SLC25A52, MORF4L1P1, RP11-256G5.1,
RP11-356O24.1, AGTPBP1, GPR75-ASB3, RP11-810O3.2, SLC25A5P6, DPPA3, HTATSF1P2, RPL21P134, RPL24P7, RPS5P3, ABCF2P1, ASS1P11, HNRNPCP9, DYNLL1P3, RPS4XP8, HNRNPKP3, GLB1L, SLC4A1APP1, WWOX, HMGB1P38, PMS2, UBE2L2, AC002310.10, HSP90B3P, RP11-386G11.11,
RPL7P27, CTD-2623N2.3, TMX2P1, B3GNT9, PAICSP5, MYPN, KRT18P25, RP11-497H16.7, KRT18P22, RP11-30B1.1, TXNDC16, ZNF212, SMURF2P1, AC094019.4, RANP1, RPL17P11, INTS5, GYG1P1, RP1-253B10.1, HMGN2P36, BMS1P9, AC096664.1, CNOT7P1, RPL31P33, RPL17P43,
RP11-734E19.1, CWC25, RPL23AP2, PDCL3P4, DCAF13P1, ZNF708, RP11-70F11.2, TSPYL3, SPAG4, RP11-643G16.4, RP11-419L20.2, RP11-463H24.1, AC005539.2, RPL14P5, RP11-486G15.1, HMGB1P45, RP11-64C12.9, KRT18P27, PNCK, RP11-342F21.1, SFTA3, DYNC2I1, RP11-39C10.1, PMS2P2, PIGB,
HENMT1, CTD-2102P23.1, RP11-449L13.2, STK36, XRCC6P2, MORF4, UBE3AP2, HIGD1AP1, ELMOD3, HSPD1P2, CALM2P3, CTC-512J14.5, SERGEF, RP11-267D19.2, MRPL30P1, RPL35AP31, YWHAZP5, RPL36P2, RP11-244N20.7, SLITRK3, RP11-58K22.2, RP1-309K20.6, RPS4XP19, RPL31P50, RP11-397G5.2,
ADAMTSL5, RP4-560B9.4, RPL23AP19, AC104634.3, RPL23AP17, RPS26P31, RPL21P33, BTN3A1, PAFAH2, GAPDHP41, HSD17B7P2, RP11-280O24.3, DHFRP1, NPM1P34, HNRNPCP3, RPL19P20, ZNF439, UBBP5, SH3BGR, RP11-373E16.1, CLRN1, GSTP1P1, TTLL11, NEK4, PDCD2L
